# ZNF208 (zinc finger protein 208)

Organism: Homo sapiens
Source: ChEA3 tissue library, colon
Content: genes co-expressed with the factor in samples of this tissue

Co-expressed genes (300):
ABCA6 ABCA9 RYR3 SEMA3E ANKS1B NEGR1 TTC7B STARD9 WHAMMP3 ZNF891 DGKB ZNF483 MAGI2 PRDM5 NECAB1 HOOK3 CATIP DDX25 RP11-169L17.3 KCNB1 BMPR1A CCDC30 FAM186A PGR ZNF829
ZDHHC15 ZNF667 SV2B ICA1L TSPAN10 CTD-2554C21.2 ADAM32 RNF115 CYP46A1 MRPS17P1 NOS1 PKD1L2 ZNF333 ZNF37BP FOXL2NB CCDC144A CYP4F8 RP11-551L14.4 FGF13 POU5F2 PCDHGB8P INTU ZNF383 SLC7A14 ZNF382
PDE11A CCDC144BP NPAP1 ZC3H6 FOXP2 ABHD1 FAM227A ZSCAN30 DMD SSTR2 SCD5 WTIP TPTE2P2 RPS6KA5 ZNF529 RP11-483G21.3 CACNA1A CCDC122 RNF180 FAM228B ZNF445 TPRXL ZNF527 RAD51D TOGARAM2
ZBTB8B ACKR2 RP11-111M22.2 CFAP69 CFAP92 SZT2 DMAC2L ARHGAP28 ZNF506 ZNF280D UNC80 ZNF37A RUNX1T1 SLC25A16 GLB1L3 DMC1 TIGD1 CYB5R5 SLC1A6 PLEKHA5 RP5-1000K24.2 SCRG1 KIAA2012 HTN1 KYNU
TCTN1 PCDHGA8 ZNF660 IZUMO2 CEP126 LRCH3 FRRS1L WHAMMP2 CLN5 ASPA HYDIN GTF2IP7 ZNF626 TPCN2 KLF8 CFAP251 MTO1 RP11-307A17.2 KLRD1 ZNF426 PLA2G2C FBXO15 SLITRK5 MYLK3 RP11-453N18.1
HNRNPA1P54 CACNG8 NANOG CSPG4P12 SLFN12L CNKSR3 TCEANC2 OR11A1 KIF6 MPPED2 EFCAB6 C2orf92 LRRC2 TNR DRC8 ZNF562 RP11-382D8.5 TPH2 CLIP1 MCF2L2 SPTLC3 FPGT-TNNI3K ZNF774 METTL8 FRK
CFAP74 DYNAP ZKSCAN3 ADCY2 TMC2 FAM124A ERVW-1 SLC35E3 ZNF470 USP8 IQCF3 ZNF26 RP11-678L1.1 DNAJB7 NXNL2 SLC16A7 ZC3H11D CCDC38 SHISA9 SPATA6L FAM74A4 AP002962.1 SEC14L6 WDR17 MDM4
GALR1 ZNF268 SLC36A2 ZFP82 RILPL1 ATXN3 CA5B RP11-586D19.1 LLNLF-187D8.1 ZNF347 MPV17L RORB HIF3A RP11-58E21.1 MYCBPAP PCDHA4 ZNF385C RHD PBX1 ZNF559 KIR3DX1 PDE4DIP OPRM1 PRND FTO
CCL16 CCDC125 ZFP14 ZFP42 KAT7 FAM153B PGBD4 TRAPPC3L SAG CFLAR ZNF493 RP5-1063M23.3 FAM153CP WDPCP STK33 CRPPA TEX9 AP4S1 TRMT10B ZNF675 POPDC1 GPALPP1 FBXL2 CSMD3 SLC47A1
TCAF2 MTRFR ZNF850 SCAND2P MRO SRD5A1 ZNF8 NLGN1 FAM241A UNC13C NEK5 TP63 ZNF471 SNTN SRGAP2C CFL1P1 ANKRD20A19P RP11-386I23.1 DNAL1 TCF23 SRGAP1 HSP90AB7P XKR5 SCART1 ASB3
OLA1P3 CNR2 FAM47E GJC1 GRM1 TMEM213 SCHIP1 ZNF826P GSTT4 RP11-646I6.3 ARL10 CYP1A2 BSND INSYN1 SLC19A4P PLEKHA1 GPR137C DUSP19 AP1M1 SANBR ADAMTSL3 DENND2C SYNE1 KB-1980E6.2 SHC4
AC008132.13 RGSL1 RAX2 TEX35 EFCAB12 ADGRD2 OR7D2 TTC28 CFAP221 ZNF480 TRPM3 NANOGP1 RP11-74M13.4 AGO3 AL023806.1 CCDC169 TMPRSS11B CFAP107 RP11-484L7.2 FBXW12 ZNF431 TTC34 RP11-507M3.1 LRTM3 RBMS3
